GO term: endothelin A receptor binding
Species: Sus scrofa
Database: Gene Ontology annotations
Description: Binding to an endothelin A receptor.
Identifier: GO:0031707
Synonyms: endothelin-1 receptor binding
Parent terms: is a bombesin receptor binding
Aspect: molecular function
Evidence codes: IBA biological aspect of ancestor; IEA electronic annotation

Genes annotated directly (1):
- EDN1 (endothelin 1): enables, IBA; IEA
